Camurati-Engelmann disease type 1
Homo sapiens, GenCC gene-disease validity submissions

Identifier: MONDO:0700385

Genes (1):
- TGFB1 (transforming growth factor beta 1): strong (autosomal dominant, PanelApp Australia) PMID:10973241 PMID:29483653
